Set: relapsing
Species: Homo sapiens
Database: Harmonizome dataset GeneRIF Biological Term Annotations
Set type: biological term
Association: gene-biological term associations from literature-supported statements describing functions of genes
Measurement: association by literature curation

Genes (43):
- CENPH (centromere protein H)
- TLR9 (toll like receptor 9)
- MAPT (microtubule associated protein tau)
- CXCL8 (C-X-C motif chemokine ligand 8)
- CCL2 (C-C motif chemokine ligand 2)
- RUNX1 (RUNX family transcription factor 1)
- FAS (Fas cell surface death receptor)
- NPHS1 (NPHS1 adhesion molecule, nephrin)
- BDNF (brain derived neurotrophic factor)
- IL12RB1 (interleukin 12 receptor subunit beta 1)
- CHIT1 (chitinase 1)
- NGF (nerve growth factor)
- EPCAM (epithelial cell adhesion molecule)
- CCL4 (C-C motif chemokine ligand 4)
- IL16 (interleukin 16)
- CNR1 (cannabinoid receptor 1)
- WT1 (WT1 transcription factor)
- PTTG1 (PTTG1 regulator of sister chromatid separation, securin)
- FASLG (Fas ligand)
- HCRT (hypocretin neuropeptide precursor)
- GALR3 (galanin receptor 3)
- MIR326 (microRNA 326)
- IFNG (interferon gamma)
- MIR15A (microRNA 15a)
- IL6 (interleukin 6)
- SLC1A2 (solute carrier family 1 member 2)
- TNF (tumor necrosis factor)
- CHI3L1 (chitinase 3 like 1)
- TREM1 (triggering receptor expressed on myeloid cells 1)
- MMP9 (matrix metallopeptidase 9)
- GDE1 (glycerophosphodiester phosphodiesterase 1)
- CD40 (CD40 molecule)
- IL10 (interleukin 10)
- VDR (vitamin D receptor)
- CD59 (CD59 molecule (CD59 blood group))
- FADD (Fas associated via death domain)
- KIF1B (kinesin family member 1B)
- NPHS2 (NPHS2 stomatin family member, podocin)
- CD14 (CD14 molecule)
- MKI67 (marker of proliferation Ki-67)
- CHIA (chitinase acidic)
- CEACAM1 (CEA cell adhesion molecule 1)
- KCNJ11 (potassium inwardly rectifying channel subfamily J member 11)
